Liver-endothelial Cell Of Hepatic Sinusoid
Homo sapiens, Enrichr library Tabula Sapiens

Set type: marker genes of a cell type
Resource: https://tabula-sapiens-portal.ds.czbiohub.org/

Genes (100):
- A2M (alpha-2-macroglobulin)
- ACTG1 (actin gamma 1)
- ALB (albumin)
- APP (amyloid beta precursor protein)
- ARGLU1 (arginine and glutamate rich 1)
- B2M (beta-2-microglobulin)
- CALM1 (calmodulin 1)
- CRHBP (corticotropin releasing hormone binding protein)
- CTSL (cathepsin L)
- DDX5 (DEAD-box helicase 5)
- DNASE1L3 (deoxyribonuclease 1L3)
- EEF1A1 (eukaryotic translation elongation factor 1 alpha 1)
- EIF1 (eukaryotic translation initiation factor 1)
- FCN3 (ficolin 3)
- FKBP1A (FKBP prolyl isomerase 1A)
- FLT1 (fms related receptor tyrosine kinase 1)
- FOS (Fos proto-oncogene, AP-1 transcription factor subunit)
- GNG11 (G protein subunit gamma 11)
- H3-3B (H3.3 histone B)
- HLA-B (major histocompatibility complex, class I, B)
- HLA-E (major histocompatibility complex, class I, E)
- HNRNPA2B1 (heterogeneous nuclear ribonucleoprotein A2/B1)
- HSP90AA1 (heat shock protein 90 alpha family class A member 1)
- HSP90AB1 (heat shock protein 90 alpha family class B member 1)
- HSP90B1 (heat shock protein 90 beta family member 1)
- HSPA1A (heat shock protein family A (Hsp70) member 1A)
- ID1 (inhibitor of DNA binding 1)
- ID3 (inhibitor of DNA binding 3)
- IFITM3 (interferon induced transmembrane protein 3)
- IGFBP7 (insulin like growth factor binding protein 7)
- IL6ST (interleukin 6 cytokine family signal transducer)
- INSR (insulin receptor)
- ITM2B (integral membrane protein 2B)
- JUN (Jun proto-oncogene, AP-1 transcription factor subunit)
- JUND (JunD proto-oncogene, AP-1 transcription factor subunit)
- KLF2 (KLF transcription factor 2)
- MGP (matrix Gla protein)
- MT-ATP6 (mitochondrially encoded ATP synthase 6)
- MT-CO1 (mitochondrially encoded cytochrome c oxidase I)
- MT-CO2 (mitochondrially encoded cytochrome c oxidase II)
- MT-CO3 (mitochondrially encoded cytochrome c oxidase III)
- MT-CYB (mitochondrially encoded cytochrome b)
- MT-ND1 (mitochondrially encoded NADH dehydrogenase 1)
- MT-ND2 (mitochondrially encoded NADH dehydrogenase 2)
- MT-ND3 (mitochondrially encoded NADH dehydrogenase 3)
- MT-ND4 (mitochondrially encoded NADH dehydrogenase 4)
- MT-ND4L (mitochondrially encoded NADH 4L dehydrogenase)
- MT-ND5 (mitochondrially encoded NADH dehydrogenase 5)
- NACA (nascent polypeptide associated complex subunit alpha)
- PLPP3 (phospholipid phosphatase 3)
- PTMA (prothymosin alpha)
- RPL11 (ribosomal protein L11)
- RPL12 (ribosomal protein L12)
- RPL15 (ribosomal protein L15)
- RPL18A (ribosomal protein L18a)
- RPL21 (ribosomal protein L21)
- RPL26 (ribosomal protein L26)
- RPL28 (ribosomal protein L28)
- RPL30 (ribosomal protein L30)
- RPL32 (ribosomal protein L32)
- RPL34 (ribosomal protein L34)
- RPL35A (ribosomal protein L35a)
- RPL36 (ribosomal protein L36)
- RPL37 (ribosomal protein L37)
- RPL39 (ribosomal protein L39)
- RPL41 (ribosomal protein L41)
- RPL6 (ribosomal protein L6)
- RPL9 (ribosomal protein L9)
- RPLP1 (ribosomal protein lateral stalk subunit P1)
- RPLP2 (ribosomal protein lateral stalk subunit P2)
- RPS13 (ribosomal protein S13)
- RPS14 (ribosomal protein S14)
- RPS15 (ribosomal protein S15)
- RPS15A (ribosomal protein S15a)
- RPS18 (ribosomal protein S18)
- RPS19 (ribosomal protein S19)
- RPS23 (ribosomal protein S23)
- RPS24 (ribosomal protein S24)
- RPS27 (ribosomal protein S27)
- RPS27A (ribosomal protein S27a)
- RPS28 (ribosomal protein S28)
- RPS3A (ribosomal protein S3A)
- RPS4X (ribosomal protein S4 X-linked)
- RPS6 (ribosomal protein S6)
- RPS7 (ribosomal protein S7)
- RPS8 (ribosomal protein S8)
- SERF2 (small EDRK-rich factor 2)
- SLC2A3 (solute carrier family 2 member 3)
- SOCS3 (suppressor of cytokine signaling 3)
- SRGN (serglycin)
- SRP14 (signal recognition particle 14)
- STOM (stomatin)
- TIMP1 (TIMP metallopeptidase inhibitor 1)
- TIMP3 (TIMP metallopeptidase inhibitor 3)
- TM4SF1 (transmembrane 4 L six family member 1)
- TMSB10 (thymosin beta 10)
- TMSB4X (thymosin beta 4 X-linked)
- TPT1 (tumor protein, translationally-controlled 1)
- VIM (vimentin)
- ZFP36 (ZFP36 zinc finger CCCH-type)
